Phenotype: resistance to hydroxyurea (part 2 of 2)
Species: Schizosaccharomyces pombe
Database: PomBase single-locus phenotype annotations
Description: An increased chemical resistance phenotype observed in the vegetative growth phase of the life cycle in which cells grow in the presence of a higher concentration of hydroxyurea than normal.
Identifier: FYPO:0002578
Synonyms: resistance to HU; resistance to hydroxyurea during vegetative growth; resistant to hydroxyurea
Parent terms: is a increased resistance to chemical during vegetative growth

Genes whose perturbation gives this phenotype, continued:
- adl1: adl1delta (deletion, cell growth assay) PMID:37787768
- rsm1 (zinc finger C3HC-type containing RNA export factor Rsm1): rsm1delta (deletion, cell growth assay) PMID:37787768
- lam2: lam2delta (deletion, cell growth assay) PMID:37787768
- pat10: pat10delta (deletion, cell growth assay) PMID:37787768
- SPOM_SPCC777.02: SPCC777.02delta (deletion, cell growth assay) PMID:37787768
- nts1: nts1delta (deletion, cell growth assay) PMID:37787768
- pcy1: pcy1delta (deletion, cell growth assay) PMID:37787768
- mpg2: mpg2delta (deletion, cell growth assay) PMID:37787768
- SPOM_SPNCRNA.1443: SPNCRNA.1443+ (wild_type, Overexpression, cell growth assay) PMID:34984977
- SPOM_SPCC1672.11C: SPCC1672.11cdelta (deletion, cell growth assay) PMID:37787768
- gmh2: gmh2delta (deletion, cell growth assay) PMID:37787768
- SPOM_SPAC8E11.06: SPAC8E11.06delta (deletion, cell growth assay) PMID:37787768
- aly2: aly2delta (deletion, cell growth assay) PMID:37787768
- rct1: rct1delta (deletion, cell growth assay) PMID:37787768
- icl1: icl1delta (deletion, cell growth assay) PMID:37787768
- bst1: bst1delta (deletion, cell growth assay) PMID:37787768
- mug170: mug170delta (deletion, cell growth assay) PMID:37787768
- rpl2801: rpl2801delta (deletion, cell growth assay) PMID:37787768
- SPOM_SPNCRNA.996: SPNCRNA.996+ (wild_type, Overexpression, cell growth assay) PMID:34984977
- tsc1: tsc1delta (deletion, cell growth assay) PMID:37787768
- mrh5: mrh5delta (deletion, cell growth assay) PMID:37787768
- emi5: sdh5delta (deletion, cell growth assay) PMID:37787768
- rps902: rps902delta (deletion, cell growth assay) PMID:37787768
- gpp74: gpp74delta (deletion, cell growth assay) PMID:37787768
- eap1: eap1delta (deletion, cell growth assay) PMID:37787768
- gls2: gls2delta (deletion, cell growth assay) PMID:37787768
- cip2: cip2delta (deletion, cell growth assay) PMID:37787768
- SPOM_SPAC1705.02 (uncharacterized protein): SPAC1705.02delta (deletion, cell growth assay) PMID:37787768
- dsk1: dsk1delta (deletion, cell growth assay) PMID:37787768
- swr1: swr1delta (deletion, cell growth assay) PMID:37787768
- rpt6: rpt6delta (deletion, cell growth assay) PMID:37787768
- SPOM_SPNCRNA.1501: SPNCRNA.1501(1098-2471) (partial_nucleotide_deletion, Overexpression, cell growth assay) PMID:34984977
- SPOM_SPNCRNA.242: SPNCRNA.242+ (wild_type, Overexpression, cell growth assay) PMID:34984977
- SPOM_SPNCRNA.256: SPNCRNA.256+ (wild_type, Overexpression, cell growth assay) PMID:34984977
- SPOM_SPNCRNA.934: SPNCRNA.934+ (wild_type, Overexpression, cell growth assay) PMID:34984977
- sre1: sre1delta (deletion, cell growth assay) PMID:37787768
- erg32: erg32delta (deletion, cell growth assay) PMID:37787768
- atg1802: atg1802delta (deletion, cell growth assay) PMID:37787768
- yak3: yak3delta (deletion, cell growth assay) PMID:37787768
- dcd1: dcd1delta (deletion, cell growth assay) PMID:37787768
- ltv1 (ribosome biogenesis protein Ltv1): ltv1delta (deletion, cell growth assay) PMID:37787768
- mef2: gfm2delta (deletion, cell growth assay) PMID:34984977
- rgp1: rgp1delta (deletion, cell growth assay) PMID:37787768
- pan2: pan2delta (deletion, cell growth assay) PMID:37787768
- SPOM_SPNCRNA.388: SPNCRNA.388(75-1575) (partial_nucleotide_deletion, Overexpression, cell growth assay) PMID:34984977
- mic10: mic10delta (deletion, cell growth assay) PMID:37787768
- vac14: vac14delta (deletion, cell growth assay) PMID:37787768
- prl46 (Schizosaccharomyces specific protein): prl46+ (wild_type, Overexpression, cell growth assay) PMID:34984977
- acl1: acl1delta (deletion, cell growth assay) PMID:37787768
- gms2: gms2delta (deletion, cell growth assay) PMID:37787768
- dcr2: dcr2delta (deletion, cell growth assay) PMID:37787768
- ubr11: ubr11delta (deletion, cell growth assay) PMID:37787768
- SPOM_SPBC776.06C: SPBC776.06cdelta (deletion, cell growth assay) PMID:37787768
- gms1: gms1delta (deletion, cell growth assay) PMID:37787768
- ubc6: ubc6delta (deletion, cell growth assay) PMID:37787768
- trm82: trm82delta (deletion, cell growth assay) PMID:37787768
- nfs1: nfs1delta (deletion, cell growth assay) PMID:37787768
- gyp10: gyp10delta (deletion, cell growth assay) PMID:37787768
- ptc2: ptc2delta (deletion, cell growth assay) PMID:37787768
- SPOM_SPAC694.04C: myg1delta (deletion, cell growth assay) PMID:37787768
- SPOM_SPNCRNA.989 (ncRNA): SPNCRNA.989delta (deletion, cell growth assay) PMID:34984977
- atp2: atp2delta (deletion, cell growth assay) PMID:37787768
- SPOM_SPNCRNA.628: SPNCRNA.628+ (wild_type, Overexpression, cell growth assay) PMID:34984977; SPNCRNA.628(732-1573) (partial_nucleotide_deletion, Overexpression, cell growth assay) PMID:34984977
- dis32: dis32delta (deletion, cell growth assay) PMID:37787768
- chz1: chz1delta (deletion, cell growth assay) PMID:37787768
- ypt7 (GTPase Ypt7): ypt7delta (deletion, cell growth assay) PMID:37787768
- SPOM_SPNCRNA.650: SPNCRNA.650+ (wild_type, Overexpression, cell growth assay) PMID:34984977
- rpl803: rpl803delta (deletion, cell growth assay) PMID:37787768
- ulp2: ulp2delta (deletion, cell growth assay) PMID:37787768
- abc2: abc2delta (deletion, cell growth assay) PMID:37787768
- SPOM_SPAC15A10.06: nhx1delta (deletion, cell growth assay) PMID:37787768
- SPOM_SPAC977.05C: SPAC977.05cdelta (deletion, cell growth assay) PMID:37787768
- lag1 (sphingosine N-acyltransferase Lag1): lag1delta (deletion, cell growth assay) PMID:37787768
- klf1: klf1delta (deletion, cell growth assay) PMID:37787768
- SPOM_SPAC1786.04: SPAC1786.04delta (deletion, cell growth assay) PMID:37787768
- qcr7: qcr7delta (deletion, cell growth assay) PMID:25552606
- ubc1: ubc1delta (deletion, cell growth assay) PMID:37787768
- mic26: mic26delta (deletion, cell growth assay) PMID:37787768
- mfc1: mfc1delta (deletion, cell growth assay) PMID:37787768
- mtl16: mtl16delta (deletion, cell growth assay) PMID:37787768
- coa2: coa2delta (deletion, cell growth assay) PMID:25552606
- thi7: thi7delta (deletion, cell growth assay) PMID:25552606
- atg4: atg4delta (deletion, cell growth assay) PMID:37787768
- cbf12 (DNA-binding transcription factor, CBF1/Su(H)/LAG-1 family Cbf12): cbf12delta (deletion, cell growth assay) PMID:37787768
- sdh1: sdh1delta (deletion, cell growth assay) PMID:37787768
- bdc1 (bromodomain-containing protein 1): bdc1delta (deletion, cell growth assay) PMID:37787768
- SPOM_SPBP8B7.32: SPBP8B7.32delta (deletion, cell growth assay) PMID:37787768
- pub2: pub2delta (deletion, cell growth assay) PMID:37787768
- SPOM_SPBPB7E8.02 (PSP1 family protein): SPBPB7E8.02delta (deletion, cell growth assay) PMID:37787768
- SPOM_SPAC23H3.11C: max1delta (deletion, cell growth assay) PMID:37787768
- ght5: ght5delta (deletion, cell growth assay) PMID:37787768
- cyc2: cyc2delta (deletion, cell growth assay) PMID:37787768
- mug35: mug35delta (deletion, cell growth assay) PMID:37787768
- pgp1: pgp1delta (deletion, cell growth assay) PMID:37787768
- sme2: sme2(9-528) (partial_nucleotide_deletion, Overexpression, cell growth assay) PMID:34984977
- tfs1: tfs1delta (deletion, cell growth assay) PMID:37787768
- mac1: mac1delta (deletion, cell growth assay) PMID:37787768
- SPOM_SPCC191.10: SPCC191.10delta (deletion, cell growth assay) PMID:37787768
- nht1 (Ino80 complex HMG box subunit Nht1): nht1delta (deletion, cell growth assay) PMID:37787768
- cox9: cox9delta (deletion, cell growth assay) PMID:25552606
- gst1: gst1delta (deletion, cell growth assay) PMID:37787768
- dre4: dre4delta (deletion, cell growth assay) PMID:37787768
- SPOM_SPAC11E3.10: SPAC11E3.10delta (deletion, cell growth assay) PMID:37787768
- rgs1: rgs1delta (deletion, cell growth assay) PMID:37787768
- yea6: yea6delta (deletion, cell growth assay) PMID:37787768
- mug15: mug15delta (deletion, cell growth assay) PMID:37787768
- mgr3: mgr3delta (deletion, cell growth assay) PMID:37787768
- gst4: gst4delta (deletion, cell growth assay) PMID:37787768
- ctr1: ctr1delta (deletion, cell growth assay) PMID:37787768
- rpn11: rpn11+ (wild_type, Overexpression, cell growth assay) PMID:10036242
- sdh2: sdh2delta (deletion, cell growth assay) PMID:37787768
- rpl4302: rpl4302delta (deletion, cell growth assay) PMID:37787768
- hap2: hap2delta (deletion, cell growth assay) PMID:37787768
- gga22: gga22delta (deletion, cell growth assay) PMID:25552606
- alb1: alb1delta (deletion, cell growth assay) PMID:37787768
- hem3: hem3delta (deletion, cell growth assay) PMID:37787768
- spe1: spe1delta (deletion, cell growth assay) PMID:37787768
- eaf1: eaf1delta (deletion, cell growth assay) PMID:37787768
- cbp3: cbp3delta (deletion, cell growth assay) PMID:37787768
- spc2: spc2delta (deletion, cell growth assay) PMID:37787768
- SPOM_SPAC1687.17C: SPAC1687.17cdelta (deletion, cell growth assay) PMID:37787768
- set10: set10delta (deletion, cell growth assay) PMID:37787768
- vac8: vac8delta (deletion, cell growth assay) PMID:37787768
- pac4: pac4delta (deletion, cell growth assay) PMID:37787768
- SPOM_SPBC106.03: SPBC106.03delta (deletion, cell growth assay) PMID:37787768
- adn2: adn2delta (deletion, cell growth assay) PMID:37787768
- vip1 (RNA-binding protein Vip1): vip1delta (deletion, cell growth assay) PMID:37787768
- wss1: wss1delta (deletion, cell growth assay) PMID:37787768
- stc1: stc1delta (deletion, cell growth assay) PMID:37787768
- toc1: toc1delta (deletion, cell growth assay) PMID:37787768
- vps28: vps28delta (deletion, cell growth assay) PMID:37787768
- SPOM_SPAC3C7.04: SPAC3C7.04delta (deletion, cell growth assay) PMID:37787768
- SPOM_SPAC11D3.06: SPAC11D3.06delta (deletion, cell growth assay) PMID:37787768
- atg2: atg2delta (deletion, cell growth assay) PMID:34984977
- dph5: dph5delta (deletion, cell growth assay) PMID:37787768
- nrm1: nrm1delta (deletion, cell growth assay) PMID:37787768
- rpb9 (DNA-directed RNA polymerase II core subunit Rpb9): rpb9delta (deletion, cell growth assay) PMID:37787768
- ubi2: ubi2delta (deletion, cell growth assay) PMID:37787768
- yip5: yip5delta (deletion, cell growth assay) PMID:37787768
- pib2: pib2delta (deletion, cell growth assay) PMID:34984977; pib2delta (deletion, cell growth assay) PMID:37787768
- odc1: odc1delta (deletion, cell growth assay) PMID:37787768
- ebs1: esl1delta (deletion, cell growth assay) PMID:37787768
- gyp2: gyp2delta (deletion, cell growth assay) PMID:37787768
- rpl35A02: rpl35A02delta (deletion, cell growth assay) PMID:37787768
- SPOM_SPAP8A3.07C: aro3delta (deletion, cell growth assay) PMID:37787768
- SPOM_SPNCRNA.189: SPNCRNA.189delta (deletion, cell viability assay) PMID:34984977
- cdc20: cdc20-P287R (amino_acid_mutation, Not assayed or wild type, cell growth assay) PMID:34228709
- etf2: etf2delta (deletion, cell growth assay) PMID:37787768
- pho8: pho8delta (deletion, cell growth assay) PMID:37787768
- trm1: trm1delta (deletion, cell growth assay) PMID:37787768
- rpl2802: rpl2802delta (deletion, cell growth assay) PMID:37787768
- avt5: avt5delta (deletion, cell growth assay) PMID:37787768
- med6: med6delta (deletion, cell growth assay) PMID:37787768
- prl26: prl26+ (wild_type, Overexpression, cell growth assay) PMID:34984977
- dcw1 (mannan endo-1,6-alpha-mannosidase): dcw1delta (deletion, cell growth assay) PMID:37787768
- snd1: snd1delta (deletion, cell growth assay) PMID:37787768
- rpl1002: rpl1002delta (deletion, cell growth assay) PMID:37787768
- SPOM_SPNCRNA.1460: SPNCRNA.1460+ (wild_type, Overexpression, cell growth assay) PMID:34984977
- SPOM_SPCC594.02C: SPCC594.02cdelta (deletion, cell growth assay) PMID:37787768
- iec1: iec1delta (deletion, cell growth assay) PMID:37787768
- pho1 (extracellular acid phosphatase Pho1): pho1delta (deletion, cell growth assay) PMID:37787768
- rpa12: rpa12delta (deletion, cell growth assay) PMID:37787768
- frg1: frg1delta (deletion, cell growth assay) PMID:37787768
- SPOM_SPBC1683.02: dea3delta (deletion, cell growth assay) PMID:37787768
- rps101: rps101delta (deletion, cell growth assay) PMID:37787768
- swi1: swi1-DDT-h2 (amino_acid_mutation, Not assayed or wild type, cell growth assay) PMID:22952839; swi1-DDT-h3 (amino_acid_mutation, Not assayed or wild type, cell growth assay) PMID:22952839
- tts1: tts1delta (deletion, cell growth assay) PMID:37787768
- cue2: cue2delta (deletion, cell growth assay) PMID:37787768
- SPOM_SPNCRNA.30: SPNCRNA.30+ (wild_type, Overexpression, cell growth assay) PMID:34984977
- SPOM_SPAC18B11.11: SPAC18B11.11delta (deletion, cell growth assay) PMID:37787768
- rps1502: rps1502delta (deletion, cell growth assay) PMID:37787768
- zhf1: zhf1delta (deletion, cell growth assay) PMID:37787768
- ubp11 (ubiquitin hydrolase Ubp11): ubp11delta (deletion, cell growth assay) PMID:37787768
- tsr401: tsr401delta (deletion, cell growth assay) PMID:37787768
- cox12: cox12delta (deletion, cell growth assay) PMID:37787768
- hsp104: hsp104delta (deletion, cell growth assay) PMID:37787768
- SPOM_SPNCRNA.1415 (ncRNA): SPNCRNA.1415+ (wild_type, Overexpression, cell growth assay) PMID:34984977
- swc5: swc5delta (deletion, cell growth assay) PMID:37787768
- php2: php2delta (deletion, cell growth assay) PMID:34984977; php2delta (deletion, cell growth assay) PMID:37787768
- qcr6: qcr6delta (deletion, cell growth assay) PMID:37787768
- qcr9: qcr9delta (deletion, cell growth assay) PMID:37787768
- mug178: mug178delta (deletion, cell growth assay) PMID:37787768
- noc12: noc12delta (deletion, cell growth assay) PMID:37787768
- amk2: amk2delta (deletion, cell growth assay) PMID:37787768
- cao2: cao2delta (deletion, cell growth assay) PMID:37787768
- mex67: mex67delta (deletion, cell growth assay) PMID:37787768
- SPOM_SPAC23H3.04 (uncharacterized protein): SPAC23H3.04delta (deletion, cell growth assay) PMID:37787768
- sil1: sil1delta (deletion, cell growth assay) PMID:37787768
- not2: not2delta (deletion, cell growth assay) PMID:37787768
- naa40: naa40delta (deletion, cell growth assay) PMID:37787768
- tps1: tps1delta (deletion, cell growth assay) PMID:37787768
- edc3: edc3delta (deletion, cell growth assay) PMID:37787768
- prl59: prl59+ (wild_type, Overexpression, cell growth assay) PMID:34984977
- doa10: doa10delta (deletion, cell growth assay) PMID:37787768
- psy2 (serine/threonine protein phosphatase PP4 regulatory subunit 3 Psy2): psy2delta (deletion, cell growth assay) PMID:37787768
- rpl1201: rpl1201delta (deletion, cell growth assay) PMID:37787768
- meu31: meu31delta (deletion, cell growth assay) PMID:37787768
- rbd2: rbd2delta (deletion, cell growth assay) PMID:37787768
- rrf1: rrf1delta (deletion, cell growth assay) PMID:37787768
- SPOM_SPNCRNA.137: SPNCRNA.137+ (wild_type, Overexpression, cell growth assay) PMID:34984977
- emc7: emc7delta (deletion, cell growth assay) PMID:37787768
- SPOM_SPBC83.19C: SPBC83.19cdelta (deletion, cell growth assay) PMID:37787768
- SPOM_SPNCRNA.377 (ncRNA): SPNCRNA.377+ (wild_type, Overexpression, cell growth assay) PMID:34984977
- ssp2: ssp2delta (deletion, cell growth assay) PMID:37787768
- SPOM_SPCC825.01: SPCC825.01delta (deletion, cell growth assay) PMID:37787768
- sim3: sim3delta (deletion, cell growth assay) PMID:37787768
- cyc1: cyc1delta (deletion, cell growth assay) PMID:37787768
- guf1: guf1delta (deletion, cell growth assay) PMID:37787768
- sst2: sst2delta (deletion, cell growth assay) PMID:37787768
- ntu2: ntu2delta (deletion, cell growth assay) PMID:37787768
- rsc58: rsc58delta (deletion, cell growth assay) PMID:37787768
- SPOM_SPNCRNA.1642: SPNCRNA.1642+ (wild_type, Overexpression, cell growth assay) PMID:34984977
- tim8: tim8delta (deletion, cell growth assay) PMID:37787768
- cbp1: cbp1delta (deletion, cell growth assay) PMID:37787768
- rpl2301: rpl2301delta (deletion, cell growth assay) PMID:37787768
- SPOM_SPCC18.17C: hsm3delta (deletion, cell growth assay) PMID:37787768
- mug27: mug27delta (deletion, cell growth assay) PMID:37787768
- SPOM_SPBC21B10.15: SPBC21B10.15delta (deletion, cell growth assay) PMID:37787768; SPBC21B10.15delta (deletion, cell growth assay) PMID:25552606
- rpa34: rpa34delta (deletion, cell growth assay) PMID:37787768
- SPOM_SPAC1782.02C: SPAC1782.02cdelta (deletion, cell growth assay) PMID:37787768
- gld1: gld1delta (deletion, cell growth assay) PMID:37787768
- meu7: meu7delta (deletion, cell growth assay) PMID:37787768
- pet801: pet801delta (deletion, cell growth assay) PMID:37787768
- mix23: cid2+ (wild_type, Overexpression, cell growth assay) PMID:10036242
- SPOM_SPNCRNA.780: SPNCRNA.780+ (wild_type, Overexpression, cell growth assay) PMID:34984977
- rex3: rex3delta (deletion, cell growth assay) PMID:37787768
- coq9: coq9delta (deletion, cell growth assay) PMID:25552606
- tam11: tam11delta (deletion, cell growth assay) PMID:37787768
- slt1: slt1delta (deletion, cell growth assay) PMID:37787768
- hhf1: hhf1delta (deletion, cell growth assay) PMID:37787768
- rdl2: rdl2delta (deletion, cell growth assay) PMID:34984977; rdl2delta (deletion, cell growth assay) PMID:37787768
- trm61: trm61delta (deletion, cell growth assay) PMID:37787768
- uro1: uro1delta (deletion, cell growth assay) PMID:37787768
- erv41: erv41delta (deletion, cell growth assay) PMID:37787768
- efm4: efm4delta (deletion, cell growth assay) PMID:37787768
- hpz2 (zf PARP type zinc finger protein Hpz2): hpz2delta (deletion, cell growth assay) PMID:37787768
- SPOM_SPAC16E8.13: SPAC16E8.13delta (deletion, cell growth assay) PMID:37787768
- SPOM_SPAC17A5.19: SPAC17A5.19delta (deletion, cell growth assay) PMID:37787768
- paf1: paf1delta (deletion, cell growth assay) PMID:37787768
- cgs2 (dual-specifity cAMP/cGMP phosphodiesterase Cgs2): cgs2delta (deletion, cell growth assay) PMID:37787768
- bun107: bun107delta (deletion, cell growth assay) PMID:37787768
- ins1: ins1delta (deletion, cell growth assay) PMID:37787768
- pfl4: pfl4delta (deletion, cell growth assay) PMID:37787768
- yip11: yip11delta (deletion, cell growth assay) PMID:37787768
- lvs1: lvs1delta (deletion, cell growth assay) PMID:37787768
- oga1: oga1delta (deletion, cell growth assay) PMID:34984977
- nas6: nas6delta (deletion, cell growth assay) PMID:37787768
- omh1: omh1delta (deletion, cell growth assay) PMID:37787768
- izh3 (hemolysin-III family protein): izh3delta (deletion, cell growth assay) PMID:37787768
- SPOM_SPCC1259.08: SPCC1259.08delta (deletion, cell growth assay) PMID:37787768
